Organism: Xenopus laevis
Source: Gene Ontology annotations
Aspect: biological process
Evidence codes: ISS sequence or structural similarity

Genes annotated directly (1):
- poc5.L (POC5 centriolar protein L homeolog): acts upstream of or within, ISS

GO term: centriole elongation
The centrosome organization process by which a centriole increases in length as part of the process of replication.
Identifier: GO:0061511
Parent terms: is a cell cycle process; part of centriole replication
